telomere length: decreased
Candida albicans SC5314, Candida Genome Database phenotype annotations

The average length of telomeres.

Genes whose perturbation gives this phenotype (4):
- CR_05370W_A: null, homozygous diploid, classical genetics PMID:17609387
- EST1 (Est1p): null, homozygous diploid, classical genetics PMID:16714448; null, homozygous diploid, classical genetics PMID:17545315; null, homozygous diploid, classical genetics PMID:12477797
- EST3 (telomerase subunit): unspecified, homozygous diploid, classical genetics, D91A or DS91AA allele has null mutant phenotype and defects in TER1 RNA interaction and association  PMID:19172753; null, homozygous diploid, classical genetics PMID:17545315; null, homozygous diploid, classical genetics PMID:16714448; 1 more
- TERT (Tertp): null, homozygous diploid, classical genetics PMID:12477797; null, homozygous diploid, classical genetics PMID:16714448
